# TSPYL1

Organism: Homo sapiens
Source: Enrichr library BioPlex 2017
Set type: proteins that physically interact with the named protein or belong to its complex
Resource: http://bioplex.hms.harvard.edu/

Genes (26):
AKAP11 AMER1 CSNK2A1 DDX24 EVI5L GPC3 KIAA0232 LCA5 MAGEA4 MRS2 NAP1L3 OSBPL3 PCM1 PSME3 RICTOR RPL18A SACK1H SIPA1L2 SNX6 SPAG5 TRIM44 TSPYL2 TSPYL4 ZC3H18 ZMYND8
ZNF687
